Organism: Homo sapiens
Source: Harmonizome
Statements describing functions of genes distilled from biomedical publications

## fmlf
Genes: CAMP, FPR1, FPR2, PRDX6

## xrcc1xray
Genes: MPO, XRCC1

## eupafolin
Genes: CYBB, NCF1, PTGS2

## rnf180
ring finger protein 180.  (NCBI Entrez Gene Database, 285671)
Genes: HTR1A, RNF180

## xq223
Genes: DCX, PRPS1

## tftfr
Genes: SGMS1, TF, TFRC

## strontium
Genes: AKT1, ALPP, SOST

## irx4
iroquois homeobox 4.  (NCBI Entrez Gene Database, 50805)
Genes: IRX4, MEPE, VDR

## prolidase
Genes: ERBB2, HIF1A, IGF1, IGF2, PEPD, VEGFA

## cepharanthine
An isoquinoline that has formula C37H38N2O6. (Chemical Entities of Biological Interest Ontology, CHEBI_3546)
Genes: AKT1, CXCL8, MAPK8, MAPK9, NFKB1, VEGFA

## antenna
One of a pair of slender movable segmented sensory organs on the head of insects, myriapods, and crustaceans. (BRENDA Tissue and Enzyme Source Ontology, BTO_0000074)
Genes: CA2, EPS8, GLUD2

## l1cammir213p
Genes: L1CAM, MIR21

## cyp26
Genes: CYP26A1, CYP26B1

## antioxidantpigment
Genes: NFKB1, NOX1

## nutlin3a
Genes: ABCG2, CDKN1A, MDM2, TP53

## prdm7
Genes: PRDM7, PRDM9

## glipr2
GLI pathogenesis-related 2.  (NCBI Entrez Gene Database, 152007)
Genes: GLIPR2, MAPK1, MAPK3

## igfl1
IGF-like family member 1. IGFL1 belongs to the insulin-like growth factor (IGF; see MIM 147440) family of signaling molecules that play critical roles in cellular energy metabolism and in growth and development, especially prenatal growth (Emtage et al., 2006 [PubMed 16890402]).[supplied by OMIM, Mar 2008] (NCBI Entrez Gene Database, 374918)
Genes: IGFL1, IGFLR1

## tfb1
Genes: GTF2H1, TFAM, TFB1M

## d6d
Genes: ELOVL5, FADS1, FADS2

## sult4a1
sulfotransferase family 4A, member 1. This gene encodes a member of the sulfotransferase family. The encoded protein is a brain-specific sulfotransferase believed to be involved in the metabolism of neurotransmitters. Polymorphisms in this gene may be associated with susceptibility to schizophrenia. [provided by RefSeq, Jul 2008] (NCBI Entrez Gene Database, 25830)
Genes: PIN1, SULT4A1

## muc16siglec9
Genes: MUC16, SIGLEC9

## tfdp3e2f1
Genes: E2F1, EPAS1, TFDP3

## trak1
trafficking protein, kinesin binding 1.  (NCBI Entrez Gene Database, 22906)
Genes: DISC1, HGS, RHOT1, TRAK1

## phosphoinositide3kinaserelated
Genes: ATM, ATR, TELO2

## fam13a
family with sequence similarity 13, member A.  (NCBI Entrez Gene Database, 10144)
Genes: FAM13A, HHIP, XRCC5

## xzk
Genes: MIR33A, MIR33B

## aldh1a3
aldehyde dehydrogenase 1 family, member A3. This gene encodes an aldehyde dehydrogenase enzyme that uses retinal as a substrate. Mutations in this gene have been associated with microphthalmia, isolated 8, and expression changes have also been detected in tumor cells. Alternative splicing results in multiple transcript variants. [provided by RefSeq, Jun 2014] (NCBI Entrez Gene Database, 220)
Genes: ALDH1A1, ALDH1A2, ALDH1A3, HOXA9, ISL1, MIR125A

## and7
Genes: BMP2, BMP4, BMP7

## cyp4502e1
Genes: CYP2E1, MTHFR


Collection: GeneRIF Biological Term Annotations
